Phenotype: Decreased circulating dehydroepiandrosterone concentration
Species: Homo sapiens
Database: Human Phenotype Ontology gene annotations
Identifier: HP:0031214
Synonyms: Decreased circulating dehydroepiandrosterone level
Parent terms: is a Abnormal circulating dehydroepiandrosterone concentration

Genes with this phenotype in their diseases (7):
- MRAP (melanocortin 2 receptor accessory protein): Familial glucocorticoid deficiency (ORPHA:361, very frequent)
- POR (cytochrome p450 oxidoreductase): Antley-Bixler syndrome with genital anomalies and disordered steroidogenesis (OMIM:201750, 1/3)
- STAR (steroidogenic acute regulatory protein): Familial glucocorticoid deficiency (ORPHA:361, very frequent)
- TXNRD2 (thioredoxin reductase 2): Familial glucocorticoid deficiency (ORPHA:361, very frequent)
- NNT (nicotinamide nucleotide transhydrogenase): Familial glucocorticoid deficiency (ORPHA:361, very frequent)
- MC2R (melanocortin 2 receptor): Familial glucocorticoid deficiency (ORPHA:361, very frequent)
- PRKAR1A (protein kinase cAMP-dependent type I regulatory subunit alpha): pigmented nodular adrenocortical disease, primary, 1 (OMIM:610489, 3/4)
